Organism: Mus musculus
Source: SMPDB, Enrichment Map gene sets
Note: members projected from human orthologs

Genes (14):
Aldoa Mdh2 Hk2 Galm Mpc1 Slc25a11 G6pc1 Pank4 Gpi1 Pck1 Pgam2 Fbp1 Tpi1 Eno1b

Pathway: Phosphoenolpyruvate Carboxykinase Deficiency 1 (PEPCK1)
Identifier: SMP0120843
